# negative regulation of cell growth

Organism: Arabidopsis thaliana
Source: Gene Ontology annotations
Aspect: biological process
Evidence codes: IDA direct assay; IMP mutant phenotype

Any process that stops, prevents, or reduces the frequency, rate, extent or direction of cell growth.

Genes annotated directly (9):
- GTL1 (GT-2-like 1): acts upstream of or within, IMP PMID:19717615
- HB16 (homeobox protein 16): acts upstream of or within, IMP PMID:14623244
- AGD5 (ARF-GAP domain 5): involved in, IMP PMID:23963677
- AT1G47485 (carboxy-terminally encoded peptide protein): involved in, IMP PMID:18315543
- FER (Malectin/receptor-like protein kinase family protein): involved in, IMP PMID:24458638
- RALF1 (rapid alkalinization factor 1): involved in, IDA PMID:24458638
- MSBP1 (membrane steroid binding protein 1): acts upstream of or within, IMP PMID:15608331
- DGL (alpha/beta-Hydrolases superfamily protein): acts upstream of or within, IMP PMID:18267087
- GOA (GORDITA): involved in, IMP PMID:20088901

Further genes annotated to more specific terms (4):
PCAP1, AT3G23090, AT1G66810, AT2G41800

Identifier: GO:0030308
Synonyms: down regulation of cell growth; down-regulation of cell growth; downregulation of cell growth
Parent terms: is a regulation of cell growth; is a negative regulation of growth; is a negative regulation of cellular process
Regulates: negatively regulates cell growth
Child terms with annotated genes: negative regulation of unidimensional cell growth (4)
